Organism: Saccharomyces cerevisiae
Source: YeastEnrichr library PPI Hubs BioGRID 2018
Set type: interaction partners of the named gene

Genes (73):
- BFR1 (Bfr1p)
- ILV3 (dihydroxy-acid dehydratase ILV3)
- FKS1 (1,3-beta-D-glucan synthase)
- ATG8 (ubiquitin-like protein ATG8)
- TOR1 (phosphatidylinositol kinase-related protein kinase TOR1)
- ROCK1
- LRG1 (GTPase-activating protein LRG1)
- PKC1 (protein kinase C)
- ATG23 (Atg23p)
- ALY2 (Aly2p)
- CDC55 (protein phosphatase 2A regulatory subunit CDC55)
- BEM1 (phosphatidylinositol-3-phosphate-binding protein BEM1)
- KOG1 (ubiquitin-binding TORC1 subunit KOG1)
- ZDS1 (Zds1p)
- ZDS2 (Zds2p)
- NAS2 (Nas2p)
- RGA1 (GTPase-activating protein RGA1)
- LDB19 (Ldb19p)
- BNI1 (formin BNI1)
- DLD3 (D-lactate dehydrogenase)
- KTN1
- SHC1 (Shc1p)
- PEX30 (peroxisome biogenesis protein)
- NIP100 (Nip100p)
- BEM4 (Bem4p)
- MSB3 (Rab GTPase-activating protein MSB3)
- RDI1 (Rdi1p)
- SAC7 (GTPase-activating protein SAC7)
- PUF2 (Puf2p)
- CYK3 (Cyk3p)
- SHO1 (osmosensor SHO1)
- DUG1 (metallodipeptidase)
- NET1 (Net1p)
- ART5 (Art5p)
- SKN7 (kinase-regulated stress-responsive transcription factor SKN7)
- YCF1 (ATP-binding cassette glutathione S-conjugate transporter YCF1)
- STE4 (G protein subunit beta)
- SBP1 (Sbp1p)
- FUM1 (fumarase FUM1)
- SEC3 (GTP-Rho binding exocyst subunit SEC3)
- TIF4631 (translation initiation factor eIF4G)
- TUS1 (Rho family guanine nucleotide exchange factor TUS1)
- RCK2 (serine/threonine protein kinase RCK2)
- ROD1 (Rod1p)
- SSB2 (Hsp70 family ATPase SSB2)
- UBC
- PXL1 (Pxl1p)
- PUF3 (mRNA-binding protein PUF3)
- SEC13 (GTPase-activating protein SEC13)
- ROM2 (Rho family guanine nucleotide exchange factor ROM2)
- RPN11 (proteasome regulatory particle lid subunit RPN11)
- COX20 (Cox20p)
- BAG7 (GTPase-activating protein BAG7)
- ROG3 (Rog3p)
- IXR1 (DNA-binding transcription repressor IXR1)
- ATG17 (protein kinase regulatory subunit ATG17)
- KES1 (oxysterol-binding protein KES1)
- DIAP3
- ATG9 (autophagy protein ATG9)
- MSB1 (Msb1p)
- CAR2 (ornithine-oxo-acid transaminase)
- NAB2 (mRNA-binding protein NAB2)
- TOR2 (phosphatidylinositol kinase-related protein kinase TOR2)
- ATG27 (Atg27p)
- WTM1 (transcriptional modulator)
- PEX25 (Pex25p)
- ACS2 (acetate--CoA ligase ACS2)
- RPN1 (proteasome regulatory particle base subunit RPN1)
- ALY1 (Aly1p)
- RTKN
- AIM44 (Aim44p)
- ERG10 (acetyl-CoA C-acetyltransferase)
- SEC24 (COPII subunit SEC24)

Gene set: RHO1
